Organism: Homo sapiens
Source: Enrichr library Tabula Sapiens
Set type: marker genes of a cell type
Resource: https://tabula-sapiens-portal.ds.czbiohub.org/

Genes (100):
ADH1B APOD B2M C11orf96 C1S C3 CEBPD COL6A2 CST3 DCN EEF1A1 EIF1 FBN1 FOS FTH1 FTL GPX3 GSN HSP90AA1 HSPA1A IGFBP5 IGFBP6 JUN MFAP5 MGP
MT-ATP6 MT-CO1 MT-CO2 MT-CO3 MT-CYB MT-ND1 MT-ND2 MT-ND3 MT-ND4 MT2A PLA2G2A PTMA RACK1 RPL10A RPL11 RPL12 RPL13A RPL14 RPL15 RPL18 RPL18A RPL19 RPL21 RPL23A RPL26
RPL28 RPL29 RPL3 RPL30 RPL32 RPL34 RPL35A RPL36 RPL37 RPL37A RPL39 RPL41 RPL5 RPL7A RPL8 RPL9 RPLP0 RPLP1 RPLP2 RPS11 RPS13 RPS14 RPS15 RPS15A RPS16
RPS18 RPS19 RPS2 RPS23 RPS24 RPS25 RPS27 RPS27A RPS28 RPS29 RPS3 RPS3A RPS4X RPS6 RPS8 RPS9 S100A4 S100A6 SERPING1 TIMP3 TMSB4X TPT1 TXNIP VIM ZFP36

Set: Fat-fibroblast
